# Rpusd2

Organism: Mus musculus
Source: miEAA, miRTarBase mature

microRNAs (15):
mmu-miR-466k mmu-miR-1198-5p mmu-miR-1187 mmu-miR-466d-5p mmu-miR-466l-5p mmu-miR-511-3p mmu-miR-466i-5p mmu-miR-297b-5p mmu-miR-297c-5p mmu-miR-466p-5p mmu-miR-297a-5p mmu-miR-1897-5p mmu-miR-466a-5p mmu-miR-466e-5p mmu-miR-741-3p
